regulation of plasma membrane bounded cell projection organization
Rattus norvegicus, Gene Ontology annotations

Any process that modulates the frequency, rate or extent of a process involved in the formation, arrangement of constituent parts, or disassembly of plasma membrane bounded cell projections.

Identifier: GO:0120035
Parent terms: is a regulation of cell projection organization
Regulates: regulates plasma membrane bounded cell projection organization
Child terms with annotated genes: regulation of neuron projection development (588); regulation of microvillus organization (16); regulation of plasma membrane bounded cell projection assembly (247); regulation of lamellipodium organization (58); regulation of dendritic spine maintenance (18)
Aspect: biological process
Further genes annotated only to more specific terms: 801
Evidence codes: IEA electronic annotation; ISO sequence orthology

Genes annotated directly (1):
- Trem2 (triggering receptor expressed on myeloid cells 2): involved in, IEA; ISO

Genes annotated directly: involved in, IEA (31):
- Vil1 (villin 1)
- Sema3g (semaphorin 3G)
- Plxna4 (plexin A4)
- Met (MET proto-oncogene, receptor tyrosine kinase)
- Sema3e (semaphorin 3E)
- Rapgef6 (Rap guanine nucleotide exchange factor 6)
- Plxnc1 (plexin C1)
- Sema3a (semaphorin 3A)
- Plxna1 (plexin A1)
- Sema4f (semaphorin 4F)
- Sema4g (semaphorin 4G)
- Sema3c (semaphorin 3C)
- Sema3b (semaphorin 3B)
- Mst1r (macrophage stimulating 1 receptor)
- Sema4a (semaphorin 4A)
- Sema5b (semaphorin 5B)
- Sema5a (semaphorin 5A)
- Avil (advillin)
- Plxnb3 (plexin B3)
- Plxnd1 (plexin D1)
- Plxna3 (plexin A3)
- Fat3 (FAT atypical cadherin 3)
- Plxna2 (plexin A2)
- Sema3f (semaphorin 3F)
- Grin1 (glutamate ionotropic receptor NMDA type subunit 1)
- Plxnb1 (plexin B1)
- Sema3d (semaphorin 3D)
- Stk26 (serine/threonine kinase 26)
- Sema4b (semaphorin 4B)
- Mtor (mechanistic target of rapamycin kinase)
- Sema4c (semaphorin 4C)
